# Synthesis of DNA

Organism: Homo sapiens
Source: miEAA, miRPathDB Reactome mature

microRNAs (21):
- hsa-miR-100-5p
- hsa-miR-144-5p
- hsa-miR-186-5p
- hsa-miR-193b-3p
- hsa-miR-215-5p
- hsa-miR-324-5p
- hsa-miR-331-3p
- hsa-miR-34a-5p
- hsa-miR-3605-3p
- hsa-miR-4513
- hsa-miR-4649-5p
- hsa-miR-4720-5p
- hsa-miR-4799-3p
- hsa-miR-5588-5p
- hsa-miR-615-3p
- hsa-miR-651-3p
- hsa-miR-653-5p
- hsa-miR-6729-5p
- hsa-miR-6855-3p
- hsa-miR-885-5p
- hsa-miR-92a-3p
